# Diol Biosynthetic Process (GO:0034312)

Organism: Homo sapiens
Source: Enrichr library GO Biological Process 2026
Set type: genes annotated to a Gene Ontology biological process
Resource: http://www.geneontology.org/

Genes (20):
- ACER2 (alkaline ceramidase 2)
- SPR (sepiapterin reductase)
- GBA1 (glucosylceramidase beta 1)
- SPTSSB (serine palmitoyltransferase small subunit B)
- SPHK2 (sphingosine kinase 2)
- SPTLC2 (serine palmitoyltransferase long chain base subunit 2)
- PTS (6-pyruvoyltetrahydropterin synthase)
- DHFR (dihydrofolate reductase)
- SPHK1 (sphingosine kinase 1)
- SPTLC1 (serine palmitoyltransferase long chain base subunit 1)
- ACER1 (alkaline ceramidase 1)
- ACER3 (alkaline ceramidase 3)
- ABCA2 (ATP binding cassette subfamily A member 2)
- SPTLC3 (serine palmitoyltransferase long chain base subunit 3)
- ASAH2 (N-acylsphingosine amidohydrolase 2)
- ASAH1 (N-acylsphingosine amidohydrolase 1)
- AGK (acylglycerol kinase)
- SPTSSA (serine palmitoyltransferase small subunit A)
- QDPR (quinoid dihydropteridine reductase)
- GCH1 (GTP cyclohydrolase 1)
